# PPP1CC (protein phosphatase 1 catalytic subunit gamma)

Organism: Homo sapiens
Source: ChIP-Atlas target genes
Method: ChIP-seq peaks within 1 kb of the transcription start site, averaged over public experiments; at most 1,000 genes are listed

Genes ranked by mean peak score (897):
FAM86B1, TPR, ODR4, UFD1, CDC45, UTP18, MBTD1, KAT6B, HDGFL2, TOMM40, ITSN1, CRYZL1, VMAC, NDUFA11, MRPS18B, ENSA, KCTD9, CDCA2, CACYBP, ZBTB3, TSPOAP1, SUCO, RPS19, OPA3, RBM15,
TP53TG3F, LOC102723655, SPAG7, G3BP1, RUMY3, SPATC1L, HBP1, YJU2, TP53TG3E, FBRS, CD68, SRGAP2C, RUMY2, CIC, SRGAP2, HNRNPA2B1, RUMY1, CBX3, INTS7, DTL, ZDHHC5, PPM1B, TMEM191C, KBTBD3, AASDHPPT,
KLHL26, HNRNPL, SRGAP2B, RUMY4, CD55, ZBTB5, MLH1, EPM2AIP1, HNRNPA1, CBX5, RRAS, TP53TG3B, NBEAL2, SF1, KHSRP, SWSAP1, MYL12A, PRRC2A, OARD1, NFYA, CDK19, KDM3A, NT5C3A, PRDM10, SCYL3,
H4C4, AMD1, FBXO5, ELL, NMT1, DCAKD, SKA2, PRR11, H4C8, SP1, NAT10, XPO1, UBP1, H2BC11, H2AC11, MXD1, ZNF565, ZNF146, ITFG2, USP16, EEF2KMT, RNF5, AGPAT1, SERPINI1, PDCD10,
BAGE4, BAGE3, BAGE, CETN3, OXSR1, TMED1, CAND1, MDC1, H4C3, DARS2, CENPL, PRAME, CNOT3, PRPF40A, ARL6IP6, DKKL1, LAPTM4A, MZF1, H2BC5, SDCCAG8, CEP170, AP2A1, KMT5C, TBC1D10B, MYL11,
PRR3, GNL1, HDAC6, ANKHD1-EIF4EBP3, ANKHD1, UBAP2, ZSCAN31, FAM86B2, PPP2R5A, ICE1, PJA2, RMI1, HNRNPK, ADAMTS10, TSEN34, MBOAT7, GDF5, CEP250, B3GALNT2, TADA3, ARPC4-TTLL3, ARPC4, ATF7-NPFF, ATF7, ZCCHC7,
SNRPD2, QPCTL, GGPS1, ARID4B, RIF1, HNRNPUL1, ZRANB3, R3HDM1, ACSS2, QRICH1, SETD5, PPIP5K2, GIN1, RPS29, NEK2, TMBIM6, GSTA4, HSPA1B, SLC27A1, BAZ1B, H4C11, TRMT1L, SWT1, HSPA13, WARS2,
CHD1, EIF5A, MSH4, LRPPRC, CELSR3, GET3, PARP2, DNM2, ZBTB37, DDX42, CCDC47, ETF1, OXSM, NGLY1, MEX3C, ZBED5, RAB5B, GABPA, ATP5PF, PABPN1, NUDCD1, SIN3A, SERP1, EIF2A, UQCRC2,
CENPN, CYTH2, UBE2D3, HMGB2, RPRD2, SNAPC5, CORO1C, WDR89, ATP8B3, ARID4A, RMND1, DCPH1, PPP2R1A, VPS35, GTPBP1, ZNF140, C16orf46, SLC35A5, RALY, ATG3, ZSCAN22, THUMPD3, RPL7, RDH10, CNOT1,
PGAP2, H4C15, H4C14, EVI5L, TP53I3, BRIX1, PCNX3, PCF11, TSACC, CCT3, KDM8, OSBP, NPAT, ATM, THAP1, NCOA2, CNPY2, NR2C2, GSK3B, CHEK1, H4C12, THG1L, GTPBP6, UFM1, STIP1,
CCDC59, HNRNPA0, ATP5F1B, SLC2A8, ZNF687, RIMOC1, RBX1, RBIS, BAZ2A, ATF2, NDUFB10, NOP16, HIGD2A, NASP, EEF1A1, RAPGEF6, SDE2, POTEE, RPS14, LENG9, ZNF460, ZNF446, RIOK1, CAGE1, VPS26C,
GMNN, SHC1, COXFA4, CKS1B, SF3B6, FAM228B, MLEC, KMT2E, FHIP1B, H2AC15, WDR74, THRAP3, CCDC90B, PITRM1, FBXL19, RPL36A-HNRNPH2, RPL36A, BTK, ABCB8, PRKCSH, ODAD3, VAPA, PSMG1, SS18, DMAC2,
CNOT11, PSMA1, MSL2, SUPV3L1, RPS6KA5, DGLUCY, TUFT1, BANP, TTC31, CCDC142, TMEM60, PHTF2, ESYT1, TRIM23, TRAPPC13, SHLD3, TFB1M, MRPL54, APBA3, WDR75, DMXL1, COQ10B, H2BC17, H2AC17, EIF2AK3,
EXO1, OTUD6B, MAP3K11, TOR1AIP1, SPATA1, GNG5, CD164, TRIM28, STX5, LONP1, CATSPERD, SLC25A19, SMC2, RPSA, PPP1R11, TAF1D, BKGD, ANP32E, TCP1, MRPL18, FLYWCH2, GTF3C2, ELK1, LEPROT, LEPR,
THAP5, DNAJB9, TTI2, CCNT1, CADM2, VPS26A, ACBD6, HNRNPC, SMARCA5, PPOX, ZNF254, PMVK, DDX39B, TOMM70, SP2, LNP1, SREBF2, PPME1, C2CD3, PNPLA8, ZNF566, WDR62, THAP8, H2BC15, TMTC3,
CEP290, H3C4, H2BC7, H2AC7, ATP5MC1, H2BC12, H2AC12, AASDH, ZFC3H1, THAP2, H3C15, H3C14, H2AC19, H2AC18, GSK3A, ZNF143, RNF31, PSME2, PAK1IP1, C6orf52, PDCD6IP, H2BC18, DDX5, TBCK, AIMP1,
FAM76B, CEP57, ZNF564, PTCD2, MRPS27, OSGEP, APEX1, PPP1R3F, SHPRH, SERBP1, CPEB4, INTS9, HMBOX1, HBS1L, RPL23A, RAB11A, EED, CYCS, NOLC1, HACL1, BTD, SYNCRIP, ATP5MC2, H2BC4, H2AC6,
LOC389831, PTCD3, POLR1A, C14orf119, ACIN1, ATP6V1E1, POT1, ZNF383, MUS81, FAM156A, ZGRF1, LARP7, RPAIN, NUP88, SLC39A10, PHF12, L3MBTL1, DDAH2, VWA7, WBP2, COX7A2L, HSPH1, NDUFA2, IK, SKIC3,
ARSK, UBE2I, PPAT, PAICS, ZNF56P, RPS27A, CLHC1, LARS1, LRIG2, TIAL1, HSPA8, UPF2, OGA, TENT5B, ZFP91, LPXN, ELAPOR2, ADPRHL1, RBM4, OXNAD1, DPH3, ZNF558, MED11, USP37, CNOT9,
KNTC1, WAC, SLC19A2, WDFY2, MON1B, HMGCR, UMAD1, ZNF8, ZNF595, TARS1, MRPL1, DYNLT4, NUP107, DCLRE1B, BTBD19, AP4B1, RIC8B, POLG2, BCAS3, TRMO, PIK3R2, LRIF1, ABCC5, TMEM87A, GANC,
ORC4, MBD5, TFPT, PRPF31, HLTF, STIL, CTDSPL2, SDF2L1, RNF121, LOC100133315, TRAPPC6A, SNRPA, ACTMAP, BLOC1S3, NQO1, NPM1, RPL9, LIAS, TRIM37, PURB, GTF2A1, LIN52, ALDH6A1, SYS1, NCAPG,
HACD2, H4C5, CLPB, ARRDC3, ZNF93, ZC3H10, NEU1, BAG6, NUP62, IL4I1, ATF5, VTA1, RBBP5, NMBR, METTL1, EEF1AKMT3, TTC9C, HNRNPUL2, WDPCP, NUP35, MDH1, VCPIP1, C8orf44-SGK3, C9orf85, UQCC6,
ABHD17B, IFT70B, NAA38, CYB5D1, TUT1, PPP1R13L, POLR1G, H1-2, TFE3, GART, ZBTB35, MORF4L2, MCCD1, CCNG1, HMGN4, BABAM1, FAM185A, MTA2, OTUD5, DDX21, ZC3H15, CCDC12, POLG, SRP9, PRADC1,
METTL13, CCT7, WASF2, TMEM242, RSU1, PA2G4, NUP214, SREK1IP1, POC5, CWC27, ATP6V1G1, MCCC2, AP3M1, ADK, C5orf15, TNPO3, CARS2, PUS10, PEX13, OSBPL9, ARL5A, TMEM91, B9D2, UBAP2L, MTMR4,
LTAP1, STAT3, LINS1, ASB7, SLC35B1, ZBED11, TMEM267, SHOC2, PHRF1, BBIP1, RHBDD3, H1-4, EWSR1, CBLL1, MTRF1L, AGFG2, USP9X, GTPBP10, EIF4G2, CAMTA1, ANAPC15, OCIAD1, MFSD8, ABHD18, HNRNPD,
COPZ1, XPNPEP3, ST13, SMG7, RABGGTB, SRP54, ARL6IP1, CASC3, ZNF726, TUBD1, RPS6KB1, NSUN4, CTNNBIP1, SACM1L, ARL14EP, RTN4, PPIL2, ZNF680, TMEM80, DEAF1, PSMD3, PLIN3, KPNB1, ZBTB22, HSPA9,
TNRC6B, REEP6, PHF5A, PCSK4, ACO2, HMGB1, STT3B, PKNOX1, MPC2, DCAF6, SLAIN2, SH2B1, H4C1, CEP350, SEC61B, ALG2, UQCRH, LRRC41, H2BC13, H2AC13, DNAJC9, FARSB, BRD2, TMED5, LTN1,
LSR, CCDC18, TMEM230, CSNK1A1, PNN, WDR13, KAT6A, HNRNPA3, ZFAND3, TMA16, SOD2, ERAP1, ACAT2, IFNAR1, ZNF701, RAB4B, LMBR1, EIF2S1, ATP6V1D, INTS13, FGFR1OP2, SNRPG, RUVBL2, PIN4, GYS1,
TSNAX, PARPBP, NUP37, SEC23B, NUDT15, ESCO1, SEMA4F, RSRC1, CAPNS1, GPR137, EMC2, CREBRF, SS18L2, SEC22C, TOMM6, NOL6, CEP120, ZKSCAN5, STAM2, RPLP0, TSTD2, NCBP1, CKS2, TRIM45, NFXL1,
LCA5, ALKBH7, RRM2B, PSMC5, HSDL2, FTSJ3, CALR, SEPTIN7, HMGN1, IQCH, AAGAB, PSMA5, DLD, POLK, POLDIP3, SACK1E, ERCC1, CERT1, ASXL1, NUMA1, LRTOMT, DLAT, CDK1, PPIL3, NIF3L1,
MTFR2, FAM161B, COQ6, TIMM17A, ZNF627, HS3ST3B1, GCDH, VPS13A, H4C9, CUL3, RBM8A, NR6A1, ILF2, CASP8AP2, ZNF260, ZMPSTE24, RPP40, PWWP2A, P2RX6, OGG1, DYRK1B, PEF1, MAML1, HNRNPH1, COX18,
STOM, NRL, KIFC1, DCAF11, MRPL45, ARRDC4, GPSM3, ZSCAN5A, ZNF107, UBXN4, TYW1B, ELOC, DDX3X, CCAR1, CAT, SNX14, HINT2, GNB2, SENP2, IMMT, CCT8, UFSP2, TAX1BP1, PSMD5, CHMP3,
DUS3L, CEP97, POLR3G, MBLAC2, GALK2, DRC8, ZCCHC8, RIOK2, TIA1, GCN1, S100A13, PRRT2, KIFAP3, COX14, CHTOP, MYNN, HIGD2B, BBS4, WSB1, RPS3A, CCDC116, INO80, SLC25A25, NAIF1, MRPS18C,
HELQ, F11R, CSTF2, SNRPD3, RBM14-RBM4, RBM14, NUFIP2, GUCD1, ZC3H4, PIGL, FAM53C, CDC25C, TOGARAM1, KLHL28, SLC25A26, DHPS, COPB2, AFG1L, MUC1, IBTK, ABHD16A, KDM4C, EIF4B, SETDB2, POLR1B,
MRPS14, MAD2L1, CAB39L, WTAP, WDR4, TXNL4B, DHX38, DDX50, SREK1, RPS15A, ZKSCAN8, SNRPE, RICTOR, CMSS1, MRPL24, MGAT1, BPGM, UVRAG, KCNC3, PSMD10, ATG4A, UTP15, SLC7A6OS, PRMT7, CHD8,
ANKRA2, SELENOT, TBC1D17, PPWD1, MSANTD4, CFAP36, CENPK, AKT1S1, HNRNPH2, COA6, RBM7, PSMC4, C11orf71, ZNF3, TMED10, SOX6, PNO1, PIH1D2, NKAPD1, C11orf58, EHBP1, METTL3
